ZNF737 (zinc finger protein 737)
Homo sapiens, ChEA3 tissue library, fibroblast

Content: genes co-expressed with the factor in samples of this tissue

Co-expressed genes (300):
WDR17, SLC4A5, AC010886.2, USHBP1, SHISAL2A, DRAXIN, GALR1, PNPLA1, DNAAF6, IL40, GOLGA6L22, FCRL1, MAK, IFNLR1, FTLP10, CARF, CTB-1048E9.7, TINCR, ZNF721, RPS3AP40, ANOS2P, ACACB, CPAMD8, IL2RA, TRIT1,
TEX13C, RP11-713H12.1, AC009961.2, SCML4, AIM2, ADGRG4, ZNF583, SYNE4, RP11-555K12.1, C8orf74, TERB1, HMGB1P8, DRC7, CEP250, DOC2B, RPL23AP21, AC007969.5, GYG2, PDE4C, CHRNA7, ATP1A2, AMD1P4, CCDC158, SRGAP3, NFAM1,
DIP2A, ZKSCAN3, GNAL, CATSPERB, PXYLP1, MCCC2, LUC7L, RP11-7G12.1, GTF2IP11, ZBTB8A, INSYN1, RTBDN, RILPL2, MED15P9, LINC02210, TPT1P6, ZNG1F, KRT42P, SEPTIN12, TMPRSS2, GLB1L2, MRPS33, CIPC, CA6, SCAI,
HPSE, RPS6KA3, RP11-666F17.2, FLCN, DNAJC7, RTN3P1, SACK1F, BARX2, LY9, MISO1, WHAMM, ANKRD36BP2, CALR4P, KIF6, ZNF844, MACROH2A1, PRR13P5, AL354828.1, ZNF555, MGAT4C, CFAP263, TMEM91, UNC13C, RPL7P41, MYT1L,
LRIG2, CTB-134H23.3, ZNF506, ZNF141, MRPS17P1, ATP6V0A2, FRRS1L, PRDM5, ZNF554, AC016691.2, ZBTB37, RP11-454P7.1, LRRC57, DENND5B, TMEM134, WHAMMP2, FTLP3, UBE2Q2P2, VMAC, RP11-307A17.2, DSTYK, SLC25A4, GSDMA, AC090018.1, PTCHD1,
SMIM11B, IGHVII-20-3, SYP, SULT1C4, ZSWIM7, MAPT, TCP10L, ATCAY, SPATA21, DHODH, ZNF793, ZNF681, DCDC1, KLK11, DCLK1, DGKH, NOS1, FAR2P2, RGPD5, IGSF6, PRRG4, LRG1, MGA, STK33, AKR1C5P,
ABHD1, CTD-3233P19.8, OVOS2P, ZNF850, TCAF2, HERC2P9, ALPK1, CALN1, SHROOM4, DGKB, A2ML1, LONP2, C6orf163, NCR1, RP11-702H23.2, RP11-231P20.2, SIGLEC8, FAM3B, GAPDHP66, SPECC1L-ADORA2A, SPACA9, NXNL2, FAT3, CCDC122, CRX,
KCNB1, MPV17L, AKAP9, ZNF670-ZNF695, ATG14, PTPN4, NBEA, RP1-217P22.2, ARHGAP8, PTEN, NPIPA2, PCDH15, RSU1P2, HUNK, MAPK13, AGBL4, AC013474.4, ZC3H6, TEX21P, CCDC30, SLC44A3-AS1, AC078899.3, SBF2, CTD-2561J22.2, PCDHAC1,
TSGA13, ILDR2, KIF5C, ZNF813, SECISBP2L, ZNF785, RP11-548H18.2, HELB, STRC, PCCA, TRPM8, VAV3, PHLPP1, SANBR, FTH1P26, SLC47A1, CLK4, IDH1, PAPOLG, TNFRSF9, B3GAT1, NTRK3, CLEC7A, CEP85L, DNAJC5G,
LINC02898, RP3-403A15.5, GMFG, AUTS2, ONECUT3, MATR3, PCDHGA8, ZSCAN2, GPRIN3, ANKHD1, AC114760.1, ATP6V0D2, ZNF486, ZNF468, ZNF329, ARHGAP42P4, B3GNT4, BICDL1, FCAR, DNAAF1, CEP19, CYP2B7P, FUT9, ANKLE1, ZNF8,
RP11-266L9.1, IKZF3, CNTN1, TMEM170B, TULP4, FAR2P3, EYS, TCF23, AK9, RP5-979D14.1, MISP, ZNF451, ZNF529, TSSC2, RAB3IP, ZIM3, IYD, CTD-2554C21.2, CFAP299, TTBK1, PCDHA10, SPATA6L, RP11-515E23.1, CSRNP3, WDR93,
RABL3, LLGL2, ZNF169, DPYSL5, IGF1, TM4SF19, ZNF274, CSNK1A1, ZNF99, ZNF556, KIF1A, DST, TMPRSS11BNL, ATP1A4, ZNF675, CIROZ, ZNF677, PLEKHD1, HELZ, SAMD5, NANOGNBP1, NLRP12, SPESP1, KDM5B, RNFT2
